microRNA set: negative regulation of DNA-binding transcription factor activity (GO:0043433)
Species: Homo sapiens
Database: miEAA, GO Annotations indirect mature

microRNAs (1172):
hsa-let-7a-3p, hsa-let-7a-5p, hsa-let-7b-5p, hsa-let-7c-3p, hsa-let-7c-5p, hsa-let-7d-5p, hsa-let-7e-5p, hsa-let-7f-5p, hsa-let-7g-5p, hsa-let-7i-5p, hsa-miR-1-3p, hsa-miR-1-5p, hsa-miR-100-5p, hsa-miR-101-3p, hsa-miR-103a-3p, hsa-miR-106a-3p, hsa-miR-106a-5p, hsa-miR-106b-3p, hsa-miR-106b-5p, hsa-miR-107, hsa-miR-10a-3p, hsa-miR-10a-5p, hsa-miR-10b-5p, hsa-miR-1178-5p, hsa-miR-1179,
hsa-miR-1180-3p, hsa-miR-1182, hsa-miR-1183, hsa-miR-1185-1-3p, hsa-miR-1185-2-3p, hsa-miR-1199-5p, hsa-miR-1200, hsa-miR-1205, hsa-miR-1207-5p, hsa-miR-122-5p, hsa-miR-1224-3p, hsa-miR-1229-3p, hsa-miR-1237-5p, hsa-miR-1238-3p, hsa-miR-124-3p, hsa-miR-1244, hsa-miR-1245a, hsa-miR-1246, hsa-miR-1249-3p, hsa-miR-1249-5p, hsa-miR-1252-3p, hsa-miR-1252-5p, hsa-miR-1257, hsa-miR-1258, hsa-miR-125a-3p,
hsa-miR-125a-5p, hsa-miR-125b-1-3p, hsa-miR-125b-5p, hsa-miR-126-3p, hsa-miR-1260a, hsa-miR-1260b, hsa-miR-1264, hsa-miR-1268a, hsa-miR-1268b, hsa-miR-1270, hsa-miR-1271-3p, hsa-miR-1272, hsa-miR-1273h-5p, hsa-miR-1275, hsa-miR-1276, hsa-miR-1277-5p, hsa-miR-128-3p, hsa-miR-1285-5p, hsa-miR-1287-3p, hsa-miR-1289, hsa-miR-129-5p, hsa-miR-1290, hsa-miR-1293, hsa-miR-1295b-5p, hsa-miR-1296-3p,
hsa-miR-1298-5p, hsa-miR-1301-3p, hsa-miR-1304-3p, hsa-miR-1305, hsa-miR-1306-3p, hsa-miR-1306-5p, hsa-miR-1307-3p, hsa-miR-130a-3p, hsa-miR-130b-3p, hsa-miR-132-3p, hsa-miR-1321, hsa-miR-1324, hsa-miR-133b, hsa-miR-134-3p, hsa-miR-134-5p, hsa-miR-1343-3p, hsa-miR-1343-5p, hsa-miR-135a-3p, hsa-miR-135a-5p, hsa-miR-135b-5p, hsa-miR-137-3p, hsa-miR-138-5p, hsa-miR-139-5p, hsa-miR-140-3p, hsa-miR-140-5p,
hsa-miR-141-3p, hsa-miR-141-5p, hsa-miR-142-3p, hsa-miR-142-5p, hsa-miR-143-5p, hsa-miR-144-3p, hsa-miR-145-5p, hsa-miR-1468-3p, hsa-miR-1470, hsa-miR-148a-3p, hsa-miR-148b-3p, hsa-miR-148b-5p, hsa-miR-149-3p, hsa-miR-149-5p, hsa-miR-150-5p, hsa-miR-152-3p, hsa-miR-155-3p, hsa-miR-155-5p, hsa-miR-15a-5p, hsa-miR-15b-5p, hsa-miR-16-1-3p, hsa-miR-16-2-3p, hsa-miR-16-5p, hsa-miR-17-5p, hsa-miR-181a-2-3p,
hsa-miR-181a-5p, hsa-miR-181b-2-3p, hsa-miR-181b-3p, hsa-miR-181b-5p, hsa-miR-181c-5p, hsa-miR-1827, hsa-miR-183-3p, hsa-miR-183-5p, hsa-miR-185-5p, hsa-miR-186-5p, hsa-miR-187-3p, hsa-miR-188-3p, hsa-miR-18a-3p, hsa-miR-18a-5p, hsa-miR-18b-5p, hsa-miR-1909-3p, hsa-miR-190a-3p, hsa-miR-1910-3p, hsa-miR-1910-5p, hsa-miR-1912-3p, hsa-miR-1915-3p, hsa-miR-192-5p, hsa-miR-193a-3p, hsa-miR-193a-5p, hsa-miR-193b-3p,
hsa-miR-193b-5p, hsa-miR-194-3p, hsa-miR-194-5p, hsa-miR-195-3p, hsa-miR-195-5p, hsa-miR-196a-5p, hsa-miR-196b-5p, hsa-miR-1976, hsa-miR-198, hsa-miR-199a-3p, hsa-miR-199a-5p, hsa-miR-199b-3p, hsa-miR-199b-5p, hsa-miR-19a-3p, hsa-miR-19b-3p, hsa-miR-200a-3p, hsa-miR-200a-5p, hsa-miR-200b-3p, hsa-miR-200b-5p, hsa-miR-200c-3p, hsa-miR-202-3p, hsa-miR-203a-3p, hsa-miR-203a-5p, hsa-miR-204-3p, hsa-miR-204-5p,
hsa-miR-205-3p, hsa-miR-205-5p, hsa-miR-206, hsa-miR-20a-5p, hsa-miR-20b-5p, hsa-miR-21-5p, hsa-miR-210-3p, hsa-miR-211-3p, hsa-miR-211-5p, hsa-miR-2110, hsa-miR-2113, hsa-miR-2115-5p, hsa-miR-212-3p, hsa-miR-212-5p, hsa-miR-214-3p, hsa-miR-214-5p, hsa-miR-215-5p, hsa-miR-216a-5p, hsa-miR-216b-5p, hsa-miR-217-5p, hsa-miR-218-5p, hsa-miR-219a-5p, hsa-miR-22-3p, hsa-miR-221-3p, hsa-miR-221-5p,
hsa-miR-222-3p, hsa-miR-222-5p, hsa-miR-223-3p, hsa-miR-223-5p, hsa-miR-224-3p, hsa-miR-224-5p, hsa-miR-2276-3p, hsa-miR-2276-5p, hsa-miR-2355-5p, hsa-miR-23a-3p, hsa-miR-23a-5p, hsa-miR-23b-3p, hsa-miR-23b-5p, hsa-miR-24-1-5p, hsa-miR-24-3p, hsa-miR-2467-3p, hsa-miR-25-3p, hsa-miR-25-5p, hsa-miR-2681-5p, hsa-miR-2682-3p, hsa-miR-2682-5p, hsa-miR-26a-1-3p, hsa-miR-26a-5p, hsa-miR-26b-3p, hsa-miR-26b-5p,
hsa-miR-28-3p, hsa-miR-296-3p, hsa-miR-297, hsa-miR-298, hsa-miR-29a-3p, hsa-miR-29b-3p, hsa-miR-29c-3p, hsa-miR-300, hsa-miR-301a-3p, hsa-miR-301b-3p, hsa-miR-302a-3p, hsa-miR-302a-5p, hsa-miR-302b-3p, hsa-miR-302b-5p, hsa-miR-302c-3p, hsa-miR-302d-3p, hsa-miR-302d-5p, hsa-miR-302e, hsa-miR-3064-3p, hsa-miR-3064-5p, hsa-miR-3074-3p, hsa-miR-30a-3p, hsa-miR-30a-5p, hsa-miR-30b-3p, hsa-miR-30b-5p,
hsa-miR-30c-1-3p, hsa-miR-30c-2-3p, hsa-miR-30c-5p, hsa-miR-30d-3p, hsa-miR-30d-5p, hsa-miR-30e-3p, hsa-miR-30e-5p, hsa-miR-31-3p, hsa-miR-31-5p, hsa-miR-3115, hsa-miR-3117-3p, hsa-miR-3118, hsa-miR-3120-5p, hsa-miR-3121-5p, hsa-miR-3126-5p, hsa-miR-3127-3p, hsa-miR-3129-3p, hsa-miR-3129-5p, hsa-miR-3134, hsa-miR-3135b, hsa-miR-3136-3p, hsa-miR-3138, hsa-miR-3140-3p, hsa-miR-3140-5p, hsa-miR-3141,
hsa-miR-3144-3p, hsa-miR-3148, hsa-miR-3149, hsa-miR-3150a-3p, hsa-miR-3150b-3p, hsa-miR-3151-3p, hsa-miR-3152-3p, hsa-miR-3153, hsa-miR-3154, hsa-miR-3156-3p, hsa-miR-3157-3p, hsa-miR-3157-5p, hsa-miR-3158-5p, hsa-miR-3160-3p, hsa-miR-3161, hsa-miR-3163, hsa-miR-3167, hsa-miR-3169, hsa-miR-3170, hsa-miR-3171, hsa-miR-3173-5p, hsa-miR-3175, hsa-miR-3177-5p, hsa-miR-3178, hsa-miR-3179,
hsa-miR-3180-5p, hsa-miR-3182, hsa-miR-3186-5p, hsa-miR-3187-3p, hsa-miR-3188, hsa-miR-3189-3p, hsa-miR-3190-3p, hsa-miR-3190-5p, hsa-miR-3192-3p, hsa-miR-3192-5p, hsa-miR-3194-5p, hsa-miR-3198, hsa-miR-32-3p, hsa-miR-32-5p, hsa-miR-3201, hsa-miR-3202, hsa-miR-320a-3p, hsa-miR-323a-5p, hsa-miR-324-5p, hsa-miR-328-3p, hsa-miR-328-5p, hsa-miR-329-3p, hsa-miR-329-5p, hsa-miR-330-3p, hsa-miR-331-3p,
hsa-miR-331-5p, hsa-miR-335-3p, hsa-miR-335-5p, hsa-miR-338-3p, hsa-miR-339-3p, hsa-miR-339-5p, hsa-miR-33a-3p, hsa-miR-33a-5p, hsa-miR-33b-3p, hsa-miR-33b-5p, hsa-miR-342-3p, hsa-miR-345-3p, hsa-miR-34a-3p, hsa-miR-34a-5p, hsa-miR-34b-3p, hsa-miR-34b-5p, hsa-miR-3529-3p, hsa-miR-3606-3p, hsa-miR-3606-5p, hsa-miR-361-3p, hsa-miR-361-5p, hsa-miR-3611, hsa-miR-3612, hsa-miR-3613-3p, hsa-miR-3614-5p,
hsa-miR-3616-5p, hsa-miR-3619-5p, hsa-miR-362-3p, hsa-miR-3620-3p, hsa-miR-363-5p, hsa-miR-3646, hsa-miR-3652, hsa-miR-3655, hsa-miR-3657, hsa-miR-3658, hsa-miR-3661, hsa-miR-3663-3p, hsa-miR-3664-3p, hsa-miR-3664-5p, hsa-miR-3666, hsa-miR-3667-3p, hsa-miR-3668, hsa-miR-3670, hsa-miR-3671, hsa-miR-3672, hsa-miR-3678-3p, hsa-miR-3679-3p, hsa-miR-3680-5p, hsa-miR-3681-5p, hsa-miR-3685,
hsa-miR-3688-3p, hsa-miR-3689a-3p, hsa-miR-3689b-3p, hsa-miR-3689c, hsa-miR-3689d, hsa-miR-369-3p, hsa-miR-3691-3p, hsa-miR-370-3p, hsa-miR-3714, hsa-miR-371a-5p, hsa-miR-371b-5p, hsa-miR-372-3p, hsa-miR-372-5p, hsa-miR-373-3p, hsa-miR-373-5p, hsa-miR-374a-5p, hsa-miR-374b-3p, hsa-miR-374b-5p, hsa-miR-374c-5p, hsa-miR-375-3p, hsa-miR-376a-3p, hsa-miR-376c-3p, hsa-miR-377-3p, hsa-miR-377-5p, hsa-miR-378a-3p,
hsa-miR-378a-5p, hsa-miR-378j, hsa-miR-379-3p, hsa-miR-380-3p, hsa-miR-381-3p, hsa-miR-381-5p, hsa-miR-382-5p, hsa-miR-383-3p, hsa-miR-384, hsa-miR-3907, hsa-miR-3909, hsa-miR-3911, hsa-miR-3914, hsa-miR-3919, hsa-miR-3921, hsa-miR-3924, hsa-miR-3925-3p, hsa-miR-3927-3p, hsa-miR-3929, hsa-miR-3934-3p, hsa-miR-3934-5p, hsa-miR-3938, hsa-miR-3941, hsa-miR-3944-5p, hsa-miR-3973,
hsa-miR-3974, hsa-miR-409-3p, hsa-miR-410-3p, hsa-miR-411-3p, hsa-miR-412-3p, hsa-miR-421, hsa-miR-424-5p, hsa-miR-4251, hsa-miR-4252, hsa-miR-4256, hsa-miR-4257, hsa-miR-4259, hsa-miR-4261, hsa-miR-4264, hsa-miR-4270, hsa-miR-4271, hsa-miR-4276, hsa-miR-4278, hsa-miR-4279, hsa-miR-4282, hsa-miR-4283, hsa-miR-4284, hsa-miR-429, hsa-miR-4290, hsa-miR-4291,
hsa-miR-4292, hsa-miR-4293, hsa-miR-4294, hsa-miR-4295, hsa-miR-4302, hsa-miR-4303, hsa-miR-4306, hsa-miR-4309, hsa-miR-431-3p, hsa-miR-4310, hsa-miR-4311, hsa-miR-4318, hsa-miR-432-3p, hsa-miR-4323, hsa-miR-4324, hsa-miR-4325, hsa-miR-4327, hsa-miR-4329, hsa-miR-4418, hsa-miR-4420, hsa-miR-4422, hsa-miR-4424, hsa-miR-4425, hsa-miR-4426, hsa-miR-4430,
hsa-miR-4432, hsa-miR-4433a-3p, hsa-miR-4433b-3p, hsa-miR-4434, hsa-miR-4435, hsa-miR-4436b-5p, hsa-miR-4437, hsa-miR-4438, hsa-miR-4441, hsa-miR-4446-3p, hsa-miR-4446-5p, hsa-miR-4447, hsa-miR-4450, hsa-miR-4453, hsa-miR-4455, hsa-miR-4458, hsa-miR-4468, hsa-miR-4469, hsa-miR-4471, hsa-miR-4472, hsa-miR-4474-5p, hsa-miR-4476, hsa-miR-4477a, hsa-miR-4478, hsa-miR-4481,
hsa-miR-4483, hsa-miR-4485-5p, hsa-miR-4486, hsa-miR-4487, hsa-miR-4488, hsa-miR-4495, hsa-miR-4496, hsa-miR-449a, hsa-miR-449b-3p, hsa-miR-449b-5p, hsa-miR-449c-5p, hsa-miR-4500, hsa-miR-4501, hsa-miR-4505, hsa-miR-4506, hsa-miR-4508, hsa-miR-450a-1-3p, hsa-miR-450a-2-3p, hsa-miR-450b-3p, hsa-miR-4510, hsa-miR-4514, hsa-miR-4516, hsa-miR-452-5p, hsa-miR-4524a-5p, hsa-miR-4524b-5p,
hsa-miR-4525, hsa-miR-4529-5p, hsa-miR-4530, hsa-miR-4531, hsa-miR-4534, hsa-miR-4536-3p, hsa-miR-4538, hsa-miR-454-3p, hsa-miR-455-3p, hsa-miR-4634, hsa-miR-4638-5p, hsa-miR-4639-5p, hsa-miR-4643, hsa-miR-4644, hsa-miR-4645-3p, hsa-miR-4646-5p, hsa-miR-4647, hsa-miR-4649-3p, hsa-miR-4650-3p, hsa-miR-4651, hsa-miR-4652-5p, hsa-miR-4653-5p, hsa-miR-4655-5p, hsa-miR-4656, hsa-miR-4659a-3p,
hsa-miR-4659b-3p, hsa-miR-466, hsa-miR-4662b, hsa-miR-4665-5p, hsa-miR-4666a-3p, hsa-miR-4666a-5p, hsa-miR-4667-3p, hsa-miR-4668-5p, hsa-miR-4669, hsa-miR-4671-3p, hsa-miR-4671-5p, hsa-miR-4672, hsa-miR-4674, hsa-miR-4676-3p, hsa-miR-4677-3p, hsa-miR-4678, hsa-miR-4679, hsa-miR-4682, hsa-miR-4683, hsa-miR-4685-5p, hsa-miR-4686, hsa-miR-4690-3p, hsa-miR-4691-3p, hsa-miR-4692, hsa-miR-4693-5p,
hsa-miR-4694-3p, hsa-miR-4694-5p, hsa-miR-4695-3p, hsa-miR-4695-5p, hsa-miR-4697-5p, hsa-miR-4698, hsa-miR-4699-3p, hsa-miR-4701-5p, hsa-miR-4709-3p, hsa-miR-4709-5p, hsa-miR-4712-5p, hsa-miR-4716-3p, hsa-miR-4717-5p, hsa-miR-4719, hsa-miR-4722-3p, hsa-miR-4722-5p, hsa-miR-4723-5p, hsa-miR-4725-3p, hsa-miR-4726-3p, hsa-miR-4728-5p, hsa-miR-4731-5p, hsa-miR-4732-5p, hsa-miR-4733-3p, hsa-miR-4733-5p, hsa-miR-4735-3p,
hsa-miR-4736, hsa-miR-4738-3p, hsa-miR-4739, hsa-miR-4745-5p, hsa-miR-4750-3p, hsa-miR-4753-5p, hsa-miR-4755-3p, hsa-miR-4755-5p, hsa-miR-4756-5p, hsa-miR-4757-3p, hsa-miR-4757-5p, hsa-miR-4759, hsa-miR-4760-5p, hsa-miR-4761-3p, hsa-miR-4762-3p, hsa-miR-4762-5p, hsa-miR-4763-3p, hsa-miR-4763-5p, hsa-miR-4766-5p, hsa-miR-4768-3p, hsa-miR-4768-5p, hsa-miR-4772-3p, hsa-miR-4775, hsa-miR-4779, hsa-miR-4782-5p,
hsa-miR-4784, hsa-miR-4786-3p, hsa-miR-4786-5p, hsa-miR-4787-3p, hsa-miR-4789-5p, hsa-miR-4790-3p, hsa-miR-4791, hsa-miR-4793-3p, hsa-miR-4794, hsa-miR-4795-5p, hsa-miR-4797-3p, hsa-miR-4798-3p, hsa-miR-4800-5p, hsa-miR-4802-5p, hsa-miR-483-3p, hsa-miR-484, hsa-miR-485-3p, hsa-miR-485-5p, hsa-miR-486-3p, hsa-miR-486-5p, hsa-miR-487a-5p, hsa-miR-487b-5p, hsa-miR-488-5p, hsa-miR-489-3p, hsa-miR-490-3p,
hsa-miR-490-5p, hsa-miR-491-5p, hsa-miR-492, hsa-miR-493-3p, hsa-miR-494-3p, hsa-miR-495-3p, hsa-miR-497-5p, hsa-miR-498-5p, hsa-miR-499b-5p, hsa-miR-5001-3p, hsa-miR-5002-5p, hsa-miR-5003-5p, hsa-miR-5006-3p, hsa-miR-5006-5p, hsa-miR-5008-3p, hsa-miR-5008-5p, hsa-miR-500a-3p, hsa-miR-500a-5p, hsa-miR-500b-3p, hsa-miR-501-5p, hsa-miR-5010-3p, hsa-miR-5010-5p, hsa-miR-5011-5p, hsa-miR-503-5p, hsa-miR-504-3p,
hsa-miR-505-3p, hsa-miR-506-5p, hsa-miR-508-5p, hsa-miR-5089-5p, hsa-miR-509-3-5p, hsa-miR-509-5p, hsa-miR-5091, hsa-miR-5092, hsa-miR-5093, hsa-miR-5094, hsa-miR-510-3p, hsa-miR-510-5p, hsa-miR-511-5p, hsa-miR-512-3p, hsa-miR-513a-3p, hsa-miR-513c-3p, hsa-miR-513c-5p, hsa-miR-514b-5p, hsa-miR-515-3p, hsa-miR-515-5p, hsa-miR-517a-3p, hsa-miR-517b-3p, hsa-miR-517c-3p, hsa-miR-5187-3p, hsa-miR-518c-5p,
hsa-miR-5190, hsa-miR-5193, hsa-miR-5195-3p, hsa-miR-5195-5p, hsa-miR-5197-3p, hsa-miR-519a-3p, hsa-miR-519b-3p, hsa-miR-519c-3p, hsa-miR-519d-3p, hsa-miR-519e-3p, hsa-miR-519e-5p, hsa-miR-520a-3p, hsa-miR-520a-5p, hsa-miR-520b-3p, hsa-miR-520c-3p, hsa-miR-520d-3p, hsa-miR-520d-5p, hsa-miR-520e-3p, hsa-miR-520g-3p, hsa-miR-520h, hsa-miR-521, hsa-miR-522-3p, hsa-miR-524-5p, hsa-miR-525-5p, hsa-miR-526b-3p,
hsa-miR-526b-5p, hsa-miR-539-3p, hsa-miR-539-5p, hsa-miR-542-3p, hsa-miR-543, hsa-miR-544a, hsa-miR-544b, hsa-miR-545-3p, hsa-miR-548a-5p, hsa-miR-548aa, hsa-miR-548ab, hsa-miR-548ac, hsa-miR-548ad-5p, hsa-miR-548ae-3p, hsa-miR-548ae-5p, hsa-miR-548ah-3p, hsa-miR-548aj-3p, hsa-miR-548aj-5p, hsa-miR-548ak, hsa-miR-548am-3p, hsa-miR-548am-5p, hsa-miR-548an, hsa-miR-548ap-3p, hsa-miR-548ap-5p, hsa-miR-548aq-3p,
hsa-miR-548aq-5p, hsa-miR-548ar-5p, hsa-miR-548as-3p, hsa-miR-548as-5p, hsa-miR-548at-3p, hsa-miR-548at-5p, hsa-miR-548au-3p, hsa-miR-548au-5p, hsa-miR-548aw, hsa-miR-548ay-3p, hsa-miR-548ay-5p, hsa-miR-548az-5p, hsa-miR-548b-5p, hsa-miR-548bb-3p, hsa-miR-548bb-5p, hsa-miR-548c-3p, hsa-miR-548c-5p, hsa-miR-548d-3p, hsa-miR-548d-5p, hsa-miR-548e-5p, hsa-miR-548f-5p, hsa-miR-548g-5p, hsa-miR-548h-3p, hsa-miR-548h-5p, hsa-miR-548i,
hsa-miR-548j-3p, hsa-miR-548j-5p, hsa-miR-548m, hsa-miR-548n, hsa-miR-548o-5p, hsa-miR-548p, hsa-miR-548s, hsa-miR-548t-3p, hsa-miR-548t-5p, hsa-miR-548u, hsa-miR-548w, hsa-miR-548x-3p, hsa-miR-548x-5p, hsa-miR-548y, hsa-miR-548z, hsa-miR-550a-3-5p, hsa-miR-550a-5p, hsa-miR-550b-2-5p, hsa-miR-550b-3p, hsa-miR-551b-5p, hsa-miR-552-3p, hsa-miR-554, hsa-miR-556-5p, hsa-miR-558, hsa-miR-5581-3p,
hsa-miR-5582-3p, hsa-miR-5583-5p, hsa-miR-5585-3p, hsa-miR-5585-5p, hsa-miR-5589-3p, hsa-miR-559, hsa-miR-561-3p, hsa-miR-567, hsa-miR-5680, hsa-miR-5681a, hsa-miR-5685, hsa-miR-5688, hsa-miR-569, hsa-miR-5692a, hsa-miR-5692b, hsa-miR-5692c, hsa-miR-5693, hsa-miR-5698, hsa-miR-5699-5p, hsa-miR-5700, hsa-miR-5702, hsa-miR-5703, hsa-miR-5706, hsa-miR-571, hsa-miR-573,
hsa-miR-5739, hsa-miR-574-5p, hsa-miR-577, hsa-miR-5787, hsa-miR-580-3p, hsa-miR-581, hsa-miR-582-5p, hsa-miR-583, hsa-miR-584-3p, hsa-miR-587, hsa-miR-588, hsa-miR-589-3p, hsa-miR-590-5p, hsa-miR-595, hsa-miR-599, hsa-miR-600, hsa-miR-603, hsa-miR-605-3p, hsa-miR-607, hsa-miR-6073, hsa-miR-6076, hsa-miR-608, hsa-miR-6081, hsa-miR-6085, hsa-miR-6086,
hsa-miR-609, hsa-miR-6127, hsa-miR-6129, hsa-miR-6130, hsa-miR-6132, hsa-miR-6133, hsa-miR-6134, hsa-miR-615-3p, hsa-miR-616-5p, hsa-miR-6165, hsa-miR-618, hsa-miR-619-3p, hsa-miR-619-5p, hsa-miR-620, hsa-miR-623, hsa-miR-624-3p, hsa-miR-624-5p, hsa-miR-625-5p, hsa-miR-626, hsa-miR-627-3p, hsa-miR-627-5p, hsa-miR-629-3p, hsa-miR-629-5p, hsa-miR-631, hsa-miR-633,
hsa-miR-634, hsa-miR-637, hsa-miR-640, hsa-miR-642a-5p, hsa-miR-644a, hsa-miR-646, hsa-miR-647, hsa-miR-648, hsa-miR-6499-3p, hsa-miR-650, hsa-miR-6504-3p, hsa-miR-6504-5p, hsa-miR-6506-5p, hsa-miR-6507-3p, hsa-miR-6507-5p, hsa-miR-651-3p, hsa-miR-651-5p, hsa-miR-6511a-5p, hsa-miR-6512-3p, hsa-miR-6512-5p, hsa-miR-6513-3p, hsa-miR-6513-5p, hsa-miR-6514-5p, hsa-miR-6515-3p, hsa-miR-652-3p,
hsa-miR-654-3p, hsa-miR-655-3p, hsa-miR-655-5p, hsa-miR-660-3p, hsa-miR-663b, hsa-miR-664a-5p, hsa-miR-665, hsa-miR-668-5p, hsa-miR-670-3p, hsa-miR-670-5p, hsa-miR-671-5p, hsa-miR-6716-5p, hsa-miR-6719-3p, hsa-miR-6720-5p, hsa-miR-6721-5p, hsa-miR-6722-3p, hsa-miR-6727-3p, hsa-miR-6728-5p, hsa-miR-6731-5p, hsa-miR-6732-3p, hsa-miR-6733-5p, hsa-miR-6734-3p, hsa-miR-6735-3p, hsa-miR-6737-3p, hsa-miR-6739-5p,
hsa-miR-6741-3p, hsa-miR-6742-3p, hsa-miR-6742-5p, hsa-miR-6744-3p, hsa-miR-6745, hsa-miR-6746-5p, hsa-miR-6747-3p, hsa-miR-6749-3p, hsa-miR-675-3p, hsa-miR-675-5p, hsa-miR-6750-5p, hsa-miR-6751-3p, hsa-miR-6751-5p, hsa-miR-6754-3p, hsa-miR-6754-5p, hsa-miR-6755-3p, hsa-miR-6756-3p, hsa-miR-6756-5p, hsa-miR-6757-3p, hsa-miR-6759-3p, hsa-miR-6760-3p, hsa-miR-6760-5p, hsa-miR-6761-5p, hsa-miR-6763-5p, hsa-miR-6764-5p,
hsa-miR-6766-5p, hsa-miR-6768-3p, hsa-miR-6768-5p, hsa-miR-6770-5p, hsa-miR-6771-5p, hsa-miR-6772-5p, hsa-miR-6776-5p, hsa-miR-6778-3p, hsa-miR-6779-3p, hsa-miR-6779-5p, hsa-miR-6780a-5p, hsa-miR-6780b-5p, hsa-miR-6781-3p, hsa-miR-6782-5p, hsa-miR-6783-3p, hsa-miR-6783-5p, hsa-miR-6784-5p, hsa-miR-6785-5p, hsa-miR-6787-3p, hsa-miR-6788-3p, hsa-miR-6788-5p, hsa-miR-6789-5p, hsa-miR-6790-3p, hsa-miR-6791-3p, hsa-miR-6791-5p,
hsa-miR-6793-3p, hsa-miR-6794-5p, hsa-miR-6795-5p, hsa-miR-6797-3p, hsa-miR-6797-5p, hsa-miR-6798-5p, hsa-miR-6799-3p, hsa-miR-6799-5p, hsa-miR-6802-3p, hsa-miR-6803-5p, hsa-miR-6804-5p, hsa-miR-6805-5p, hsa-miR-6806-5p, hsa-miR-6807-3p, hsa-miR-6807-5p, hsa-miR-6808-5p, hsa-miR-6809-3p, hsa-miR-6810-5p, hsa-miR-6813-5p, hsa-miR-6816-3p, hsa-miR-6818-3p, hsa-miR-6819-3p, hsa-miR-6821-3p, hsa-miR-6822-5p, hsa-miR-6824-5p,
hsa-miR-6825-5p, hsa-miR-6826-5p, hsa-miR-6828-3p, hsa-miR-6829-3p, hsa-miR-6829-5p, hsa-miR-6830-3p, hsa-miR-6830-5p, hsa-miR-6831-5p, hsa-miR-6832-3p, hsa-miR-6832-5p, hsa-miR-6833-3p, hsa-miR-6833-5p, hsa-miR-6834-5p, hsa-miR-6835-3p, hsa-miR-6836-3p, hsa-miR-6836-5p, hsa-miR-6837-5p, hsa-miR-6838-5p, hsa-miR-6839-3p, hsa-miR-6839-5p, hsa-miR-6840-3p, hsa-miR-6842-3p, hsa-miR-6845-3p, hsa-miR-6846-3p, hsa-miR-6846-5p,
hsa-miR-6847-5p, hsa-miR-6848-5p, hsa-miR-6849-3p, hsa-miR-6849-5p, hsa-miR-6851-5p, hsa-miR-6852-3p, hsa-miR-6852-5p, hsa-miR-6853-5p, hsa-miR-6854-5p, hsa-miR-6855-5p, hsa-miR-6856-3p, hsa-miR-6857-5p, hsa-miR-6858-3p, hsa-miR-6859-3p, hsa-miR-6864-3p, hsa-miR-6865-3p, hsa-miR-6867-5p, hsa-miR-6868-5p, hsa-miR-6869-5p, hsa-miR-6870-5p, hsa-miR-6871-5p, hsa-miR-6873-3p, hsa-miR-6873-5p, hsa-miR-6874-3p, hsa-miR-6875-3p,
hsa-miR-6875-5p, hsa-miR-6876-3p, hsa-miR-6876-5p, hsa-miR-6877-3p, hsa-miR-6878-3p, hsa-miR-6878-5p, hsa-miR-6880-3p, hsa-miR-6880-5p, hsa-miR-6882-5p, hsa-miR-6883-3p, hsa-miR-6883-5p, hsa-miR-6884-5p, hsa-miR-6885-5p, hsa-miR-6886-5p, hsa-miR-6887-5p, hsa-miR-6888-5p, hsa-miR-6890-3p, hsa-miR-6892-3p, hsa-miR-6893-3p, hsa-miR-6893-5p, hsa-miR-6894-3p, hsa-miR-7-1-3p, hsa-miR-7-2-3p, hsa-miR-7-5p, hsa-miR-708-5p,
hsa-miR-7106-5p, hsa-miR-7108-3p, hsa-miR-7108-5p, hsa-miR-7109-5p, hsa-miR-7110-3p, hsa-miR-7111-5p, hsa-miR-7113-5p, hsa-miR-7114-5p, hsa-miR-7150, hsa-miR-7151-3p, hsa-miR-7151-5p, hsa-miR-7154-5p, hsa-miR-7155-3p, hsa-miR-7157-3p, hsa-miR-7157-5p, hsa-miR-7159-5p, hsa-miR-7160-5p, hsa-miR-7161-3p, hsa-miR-7161-5p, hsa-miR-744-5p, hsa-miR-7515, hsa-miR-758-3p, hsa-miR-759, hsa-miR-761, hsa-miR-764,
hsa-miR-765, hsa-miR-766-3p, hsa-miR-766-5p, hsa-miR-767-3p, hsa-miR-769-3p, hsa-miR-769-5p, hsa-miR-770-5p, hsa-miR-7844-5p, hsa-miR-7845-5p, hsa-miR-7847-3p, hsa-miR-7850-5p, hsa-miR-7851-3p, hsa-miR-7852-3p, hsa-miR-7855-5p, hsa-miR-7977, hsa-miR-8059, hsa-miR-8060, hsa-miR-8061, hsa-miR-8062, hsa-miR-8063, hsa-miR-8064, hsa-miR-8065, hsa-miR-8068, hsa-miR-8070, hsa-miR-8073,
hsa-miR-8075, hsa-miR-8076, hsa-miR-8079, hsa-miR-8080, hsa-miR-8081, hsa-miR-8082, hsa-miR-8083, hsa-miR-8085, hsa-miR-8485, hsa-miR-873-5p, hsa-miR-874-3p, hsa-miR-874-5p, hsa-miR-875-5p, hsa-miR-876-5p, hsa-miR-877-3p, hsa-miR-877-5p, hsa-miR-887-5p, hsa-miR-888-3p, hsa-miR-888-5p, hsa-miR-891b, hsa-miR-892a, hsa-miR-892b, hsa-miR-892c-3p, hsa-miR-892c-5p, hsa-miR-9-3p,
hsa-miR-9-5p, hsa-miR-921, hsa-miR-922, hsa-miR-92a-1-5p, hsa-miR-92a-2-5p, hsa-miR-92a-3p, hsa-miR-92b-3p, hsa-miR-93-3p, hsa-miR-93-5p, hsa-miR-935, hsa-miR-936, hsa-miR-937-5p, hsa-miR-939-3p, hsa-miR-939-5p, hsa-miR-940, hsa-miR-941, hsa-miR-942-5p, hsa-miR-943, hsa-miR-96-5p, hsa-miR-98-5p, hsa-miR-99a-5p, hsa-miR-99b-5p
